ubiquitin-dependent protein catabolic process via the multivesicular body sorting pathway
Bos taurus, Gene Ontology annotations

The chemical reactions and pathways resulting in the breakdown of a protein or peptide covalently tagged with ubiquitin, via the multivesicular body (MVB) sorting pathway; ubiquitin-tagged proteins are sorted into MVBs, and delivered to a lysosome/vacuole for degradation.

Identifier: GO:0043162
Synonyms: ubiquitin-dependent protein breakdown via the multivesicular body pathway; ubiquitin-dependent protein catabolic process via the MVB pathway; ubiquitin-dependent protein catabolism via the MVB pathway; ubiquitin-dependent protein degradation via the multivesicular body pathway
Parent terms: is a ubiquitin-dependent protein catabolic process
Child terms with annotated genes: protein transport to vacuole involved in ubiquitin-dependent protein catabolic process via the multivesicular body sorting pathway (4)
Aspect: biological process
Evidence codes: IBA biological aspect of ancestor; IEA electronic annotation; ISS sequence or structural similarity

Genes annotated directly (4):
- VPS28 (VPS28 subunit of ESCRT-I): involved in, ISS
- UBAP1L (ubiquitin associated protein 1 like): involved in, IEA; IBA
- UBAP1 (ubiquitin associated protein 1): involved in, IEA; IBA
- RNF126 (ring finger protein 126): involved in, ISS

Genes annotated directly: involved in, IBA (5):
VPS37B, VPS37C, VPS37D, VPS4A, VPS4B

Genes annotated directly: involved in, IEA (9):
- CHMP1B (charged multivesicular body protein 1B)
- CHMP3 (charged multivesicular body protein 3)
- CHMP4A (charged multivesicular body protein 4A)
- CHMP4C (charged multivesicular body protein 4C)
- CHMP5 (charged multivesicular body protein 5)
- CHMP6 (charged multivesicular body protein 6)
- LOC786363 (tumor susceptibility gene 101 protein)
- NEDD4 (NEDD4 E3 ubiquitin protein ligase)
- PTPN23 (protein tyrosine phosphatase non-receptor type 23)

Further genes annotated to more specific terms (2):
- VPS25 (vacuolar protein sorting 25 homolog)
- VPS36 (vacuolar protein sorting 36 homolog)
